Gene set: PMC4309667-emmm0007-0042-sd8.xls-FA WT UP-Unnamed 4
Species: Homo sapiens
Database: Enrichr library Rummagene signatures
Study: PMC4309667
Set type: gene sets mined from supplementary tables of open-access papers
Resource: https://rummagene.com/

Labelled up (384):
TPPP3 ELOVL1 SGPP2 ODC1 CDKN1A CITED2 SDF2 ADH1C MPO REEP4 GAS7 TMED3 GLUL ELOVL3 GDPD1 RNF11 USP2 SMARCA4 MDK FKBP5 PLIN3 ARC REPS1 TRAFD1 VDR
PNPLA2 SNX9 PPA1 YPEL3 ACTG2 PPL KLF13 TP53INP1 TNS4 MRPL14 TOB1 ZFAND2B IRS2 SYF2 PRKCH DDX28 NUDCD2 FNTB ACSM3 LY6D CLIC4 C1QB DNASE1L2 USP19 UNC45A
GRAMD4 GABARAPL3 TMEM120A PTPN14 ATP6V0D1 FBXO4 SERINC2 SRXN1 ACADVL ASPRV1 TMPRSS13 DCAF4 PRODH NT5C3A NUP50 NFATC1 EPS8L2 RUSC2 SNX1 ACSL3 CHIC2 KLK6 ANXA5 MRPL17 SGK1
TLE6 AQP3 TFAP2A TREX2 HEXB TMEM54 EMC8 ALDH5A1 TMEM62 TAF10 GOLGA3 SNX10 TPRN LMBR1L KCNC4 NCCRP1 PLK3 POR FAM3B GIPC1 EPN3 PDK4 GDE1 IL1A SUOX
SCIN SAMD8 RGCC AADACL4 SQSTM1 ISYNA1 SLC35E4 RAMP3 TRIP12 CSNK1E FBXO31 GABARAPL1 TEX2 STX17 SEC63 FIS1 SLC3A2 SUPT3H CLPP ESPN SERINC3 ELOVL7 GADD45A ADH1B CALCOCO1
C1QC CHGA DUSP1 GADD45G IL18 CRABP2 FAM53B ALOXE3 RNF222 ACOT8 GBA2 IL17RD MAP1LC3B IVL ATOSB NDE1 RBMS1 OTUD5 COPE RASSF5 ATG2A OVOL1 SPSB1 ATP1B1 ST14
IP6K1 CD63 SMAP2 LCE1E MT2A KIAA1191 ATP6V0A2 MAPK6 CLIC1 TANGO2 RASSF1 CYP2B6 ATP6V1C2 ARIH1 AATF WIPI2 ANXA3 ITPKC HILPDA MSI2 COBL CASKIN2 PALMD PNPLA8 DDIT4
XKRX TJAP1 TENT5B LCE1B KLK11 ARPC1A ADRM1 ARPC5 CLK3 SLC22A23 MFN1 VAMP8 LRRC28 SLC30A1 UBN2 NUS1 KRT80 TGM2 AVPI1 MT1X GRAMD2B SDCBP2 CYP26B1 MAPK13 LCE1C
SH3TC2 GJB4 MID1 LURAP1L FFAR4 RNF208 TMEM40 VWA2 HDGF SCYL3 ZYX KIAA0232 DCUN1D3 ZDHHC13 CLOCK BMP1 SESN1 CES4A SEC61A1 VPS37B MARK3 HBS1L SOCS2 PLCXD1 ADH1A
SLC1A1 PTRH1 ACOT7 MED8 CYP27A1 NFKBIA GET4 BLTP3B NSFL1C INSIG2 AIFM2 ASB13 XDH MAP3K6 MANSC1 ARL8A XPO6 THEM5 GCH1 CEBPB PRSS8 NEU2 ACP7 GPT2 TBC1D8
UPF3A SCNN1B PLAGL2 CPA4 YOD1 PPP1R15A FBXO34 SNRK ATG9B CCL27 BLMH AMOTL2 IL36RN CSRNP1 TSC22D3 C1QA GAS2L1 TPTEP2-CSNK1E FUOM NHERF1 SELENOI FGF22 SIK1 PSAPL1 TMEM131
DNAJB9 PRSS27 DKKL1 TLCD4 TNIP1 AGPAT1 ETFB FOXP1 CDC42EP5 TG SPINK2 UBE2K MICOS13 GM2A LY6E RPTN TMPRSS2 H2BC13 TUBB2B ASB2 KCTD20 IL10RB TEAD4 LRBA CEBPA
HM13 VASN DCAF4L1 SLC7A6 HELB MFNG INTS11 BAG6 CADM1 DCAF4L2 H2BC5 RAB24 EIF4EBP2 C2CD2 RELN HS3ST3A1 H1-2 COQ8B FLAD1 RNF185 PLCG2 ANGPTL4 ERCC1 HACL2 PORCN
UPF1 CYSRT1 NMB CASP14 ELL YIF1B TMC6 MGLL NPLOC4 EIF5 RABGGTA CRELD2 GOLGA7 XPR1 BTBD3 SIDT2 CHURC1-FNTB KRT23 HMOX1 PLPP1 PAPLN TMEM229B ALOX12B SMPD3 TTPAL
MTUS1 SERPINA3 CYP4B1 MAP1LC3B2 KLK5 CLIP1 GLRX SPSB3 GNMT CORO1B PLIN5 NDOR1 SLC10A6 LMTK2 IFI30 ABHD2 PPP2R2D GPR146 TRNP1 DUSP14 SLC25A33 KCTD5 ADORA1 ARPC4 SDR9C7
FURIN LIPK SH3GL1 AP1M2 SRM PDSS1 LYPD5 TEX264 CALML3
